Organism: Homo sapiens
Source: Harmonizome dataset HMDB Metabolites of Enzymes
Set type: metabolite
Association: protein-metabolite associations by manual literature curation
Measurement: association by literature curation

Genes (34):
MOGAT3, APOC3, CD36, CEL, MTTP, PNLIPRP2, DGAT1, CES1, CPT2, MOGAT2, LIPA, CPT1B, PNLIP, LPL, LIPC, P4HB, PNLIPRP1, LIPE, SLC27A1, CETP, APOB, LIPG, CPT1A, MGLL, PNPLA3,
DGAT2, LIPF, PLB1, APOA5, PNPLA4, APOA4, MOGAT1, APOA1, APOE

Set: TG(20:2n6/22:6(4Z,7Z,10Z,13Z,16Z,19Z)/18:4(6Z,9Z,12Z,15Z))
Link: http://www.hmdb.ca/metabolites/HMDB53635
